negative regulation of circadian rhythm
Mus musculus, Gene Ontology annotations

Any process that stops, prevents, or reduces the frequency, rate or extent of a circadian rhythm behavior.

Identifier: GO:0042754
Synonyms: down regulation of circadian rhythm; down-regulation of circadian rhythm; downregulation of circadian rhythm
Parent terms: is a regulation of circadian rhythm; is a negative regulation of biological process
Regulates: negatively regulates circadian rhythm
Child terms with annotated genes: negative regulation of circadian sleep/wake cycle, sleep (7); negative regulation of locomotor rhythm (1); negative regulation of circadian sleep/wake cycle, wakefulness (2)
Aspect: biological process
Evidence codes: IBA biological aspect of ancestor; IDA direct assay; IEA electronic annotation; IMP mutant phenotype; ISO sequence orthology; NAS non-traceable author statement

Genes annotated directly (8):
- Sfpq (splicing factor proline/glutamine rich (polypyrimidine tract binding protein associated)): involved in, IMP PMID:21680841
- Piwil2 (piwi-like RNA-mediated gene silencing 2): involved in, IMP PMID:28903391; IEA; ISO
- Sin3a (SIN3 transcription regulator family member A): involved in, IMP PMID:21680841
- Per2 (period circadian clock 2): involved in, IDA PMID:19605937; NAS PMID:20840750
- Cipc (CLOCK interacting protein, circadian): involved in, IMP PMID:17310242; IEA
- Cry2 (cryptochrome circadian regulator 2): involved in, IDA PMID:19605937; NAS PMID:20840750; IEA
- Pasd1 (PAS domain containing repressor 1): involved in, IBA; ISO
- Cry1 (cryptochrome circadian regulator 1): involved in, IMP PMID:17310242; IDA PMID:19605937; IEA

Complexes and other annotated entities (1):
- Cry2-Per2 complex: involved in, NAS PMID:20840750

Further genes annotated to more specific terms (9):
Lepr Ada Ghrl Drd2 Drd1 Ptger3 Adora1 Ptger4 Ptger1
